# TBX22 (T-box transcription factor 22)

Organism: Homo sapiens
Source: ChEA3 tissue library, breast
Content: genes co-expressed with the factor in samples of this tissue

Co-expressed genes (300):
RPSAP25, FABP3P2, RP4-570O12.2, ITM2A, GNAT3, RP11-322A17.1, RP11-636N17.1, GRAMD4P1, ATP5PBP7, MTRNR2L13, RP11-549B18.3, HNRNPA1P57, C1DP2, SNRPCP8, AP000322.53, CH507-396I9.3, AC108039.1, RP11-480I12.2, COX6CP10, CTD-2533K21.1, TMEM62, CYCSP42, COX5BP1, CSRP3, ALDH7A1P3,
TXNP7, CHST1, RP11-672L10.5, ATP5F1AP7, PPP1R12BP1, FCF1P4, IPMK, TTN, ACTG1P12, AC010095.6, MYH8, RP11-411B10.5, FXYD6P1, MYH6, RP4-580O19.2, RP11-467N20.7, MYH1, GRPR, NDUFB9P2, RIOK3P1, MIA3, EEF1A1P27, CTC-447K7.1, SNRPCP15, RP11-379K17.5,
TRIM34, TRPS1, RP11-724O16.1, CHMP1B2P, MTRNR2L11, HERC6, TDRD5, RP11-22C11.1, SPTLC2, NEB, RP11-744H18.1, WDR82P2, NAT10, RP11-6F2.3, FLT1P1, PRSS3P3, FAM90A11, CDK7P1, PKMP2, RP11-97O12.3, MTCO1P35, RP11-334L9.1, PRAMEF8, FAM25EP, RP11-49K24.5,
RPSAP57, AC018717.2, RP11-405F3.2, OR4C1P, ACTN3, ZNF861P, RP11-408E5.6, IHH, AC023908.1, RP11-3L10.3, RP11-679I18.4, OR5AU1, CTC-479C5.6, RP11-137P24.5, OR8A2P, RP11-419L9.1, CFAP144P2, RP11-173E2.1, TAAR6, A3GALT2, ATP6V0E1P2, MLNR, XTBD1P2, ADAM20P3, MBD3L4,
KHDC1P1, LYZL1, OR10C1, HNRNPA1P20, RP11-648L3.1, FBLL1, HDGFL1, MTND4LP24, FAM181A, SLC32A1, OR6D1P, VDAC1P3, RP11-18B16.1, GAPDHP51, AC016716.1, LA16C-3G11.7, MAGEB18, HNRNPA1P2, XXBAC-B33L19.15, SLC25A45, CEACAMP6, OR5P3, GDF6, HNRNPA1P35, PROP1,
OR10AD1, RP11-710E1.1, HES3, SYNDIG1L, GSX2, PITX2, OR7E66P, RPL5P7, GSTA10P, RPS3P7, PNMA6A, OR7E104P, UCN3, VCPIP1, RBAK-RBAKDN, EHF, BHLHA9, SHISA6, OR10R3P, LONRF2P2, BNIP3P39, GPX5, KMO, MBD3L3, UGT1A2P,
MYH4, RP4-631H13.5, AC007394.3, ARFGEF1, PSMC1P4, VN1R96P, RP1-292L20.2, ZNHIT1P1, RP11-941H19.1, ATP2A1, OR4C49P, GP2, IQCC, OR1N2, PRAMEF6, HNRNPA3P7, TNNC2, NUTF2P8, RP11-8J9.5, AE000658.25, ZIC3, CRIPTOP5, RP11-790I12.6, MRGPRE, CRTC2,
OR6C1, TLR12P, OR8A3P, OR7E83P, RP11-107G24.3, VDR, OR56A3, ATP5F1BP1, LIN9, RP11-53I6.1, RP11-812D23.1, INO80B, RP11-545A16.3, RP3-465N24.5, LGMNP1, CH17-184J24.1, KIF5A, SMPD4P2, TRIM62, TRBV12-3, HINT1P2, OR2L5, DUS2, RP11-693J15.3, ZNF704,
RP11-181D18.4, OR6E1P, RP11-158I3.1, MTND1P28, LYPLA1, ENAH, HHATL, RP11-288G3.4, U40455.1, HNRNPA1P4, OR5M2P, HNRNPA1P51, RP11-851M3.1, RP11-367O10.1, GAL3ST2, RP11-64K12.1, OR7E41P, RP11-411B10.8, RP11-19N8.2, SPATA31A1, RP11-10G12.2, NACAP7, XIRP2, MAGED2, CYP11B1,
RPL12P10, AZIN1, MYL3, NIPAL2, NXF3, CYP4Z2P, SNX6P1, CYCSP27, RP11-565J7.1, SYNDIG1, OR4A1P, RP11-5A11.1, PRAMEF22, CAPRIN1, GUSBP4, RP11-59O2.1, KRT8P43, TPO, RP11-500M8.6, FKBP4P6, SNAP23P1, C6orf47, AR, SPCS2P3, AP1B1P2,
NRK, HPRT1P3, ZNF625, SLC6A13, TGIF2P1, FRG1, SRARP, NUDT4, MYH7B, OR52M1, IFNA7, CTD-2224J9.8, ACTG1P10, GIT2, ZBTB41, RPSAP31, RBM22P6, OR8B9P, COX6CP16, MTND2P14, CTRB1, CCNQP2, CRNN, MIA-RAB4B, RP11-543E8.2,
MSANTD2P1, UBXN2B, AC011406.2, AP000361.2, HNRNPLP1, CCL24, CTB-88F18.2, GAPDHP26, HIPK3, RP11-388K12.3, USP17L13, HHIPL2, IGKV1OR-2, RP11-568J23.1, ALDOAP1, RP11-288K12.1, AC006483.5, RPS4XP6, GPR31, RPRML, CACNG7, TEKT2, ZXDA, SUCLA2P3, PPP1R14D
